Organism: Homo sapiens
Source: miEAA, MNDR precursor

microRNAs (12):
hsa-mir-330, hsa-let-7b, hsa-mir-139, hsa-mir-29a, hsa-mir-337, hsa-mir-146a, hsa-mir-342, hsa-mir-181a-1, hsa-mir-339, hsa-mir-338, hsa-mir-328, hsa-mir-132

microRNA set: Nerve degeneration
